response to pH
Arabidopsis thaliana, Gene Ontology annotations

Any process that results in a change in state or activity of a cell or an organism (in terms of movement, secretion, enzyme production, gene expression, etc.) as a result of a pH stimulus. pH is a measure of the acidity or basicity of an aqueous solution.

Identifier: GO:0009268
Parent terms: is a response to abiotic stimulus
Child terms with annotated genes: response to alkaline pH (10); response to acidic pH (8); cellular response to pH (2)
Aspect: biological process
Evidence codes: IMP mutant phenotype

Genes annotated directly (1):
- SIP4 (SOS3-interacting protein 4): acts upstream of or within, IMP PMID:17483306

Further genes annotated to more specific terms (18):
AT1G47395, AT1G47400, AT1G55290, AT3G05950, AT3G12900, AT3G13610, AT4G17680, AT5G07330, AT5G12270, AT5G22890, BCCP2, CBL7, CYP82C4, MYB72, NAXT1, PIN3, PIN7, STOP1
